hsa-miR-122
Homo sapiens, Harmonizome dataset TargetScan Predicted Conserved microRNA Targets

microRNA 122. microRNAs (miRNAs) are short (20-24 nt) non-coding RNAs that are involved in post-transcriptional regulation of gene expression in multicellular organisms by affecting both the stability and translation of mRNAs. miRNAs are transcribed by RNA polymerase II as part of capped and polyadenylated primary transcripts (pri-miRNAs) that can be either protein-coding or non-coding. The primary transcript is cleaved by the Drosha ribonuclease III enzyme to produce an approximately 70-nt stem-loop precursor miRNA (pre-miRNA), which is further cleaved by the cytoplasmic Dicer ribonuclease to generate the mature miRNA and antisense miRNA star (miRNA*) products. The mature miRNA is incorporated into a RNA-induced silencing complex (RISC), which recognizes target mRNAs through imperfect base pairing with the miRNA and most commonly results in translational inhibition or destabilization of the target mRNA. The RefSeq represents the predicted microRNA stem-loop. [provided by RefSeq, Sep 2009] (NCBI Entrez Gene Database, 406906)

Link: http://www.targetscan.org/cgi-bin/targetscan/vert_70/targetscan.cgi?mirg=hsa-miR-122
Set type: microRNA
Association: target gene-microRNA associations predicted using conserved miRNA seed sequences
Measurement: association by computational motif search

Genes (171):
SLC25A34, USP53, MAP3K12, CLIC5, DUSP4, LMNB2, P4HA1, ADGRB2, OCLN, SPOCK2, PRKRA, NICN1, ST6GALNAC4, FUNDC2, TBC1D10B, RSPO1, PIP4K2A, NPEPPS, DLAT, RABL6, ARFGEF1, CCNG1, MASP1, GNPDA2, HNRNPU,
PKM, C18orf32, RPL17-C18orf32, SLC52A2, HECTD3, MIPOL1, KLHL18, CLIC4, PLXNA2, BRPF1, EPO, ALDOA, LRP10, GRAMD2B, GYS1, IGSF5, GRHL2, G6PC3, NOL4L, KIF5B, CTDNEP1, STAMBP, KAT2A, HIF3A, MMGT1,
MAF1, GATAD2B, RIMKLA, PHF19, ANKRD13C, RFXAP, PXMP4, DUSP2, SLC25A29, CS, MICU3, PDK4, NOD2, DLG2, LAMC1, CUX1, SLC13A5, POGLUT3, RAP1GAP2, NOCT, NDRG3, SESN2, GIT1, SLC1A5, RIMS1,
MOSPD1, PAPOLA, DEDD, BHLHE41, SPRY2, FOXP2, SOX6, NT5C3A, ADAM10, ADAMTS2, STK24, FOXO3, FKBP5, SLC7A1, PLAG1, FAM219A, CBL, CALM3, DICER1, PPM1E, RBM47, SLC7A14, GNPDA1, LCORL, FOXK2,
CTNND2, CD320, DAND5, FGF1, ZBTB41, CHMP3, IL1RN, RNF103-CHMP3, FUT8, SLC41A1, AMER1, TEAD3, CACNA2D2, RASSF5, ARX, CLDN2, NLGN3, NPAS3, HIF1AN, BCAT2, CTDSPL, CANX, SMYD4, NAA50, BACH2,
STX16, TBC1D22B, GALNT1, IHH, CDC42BPB, PLEKHB2, CCDC6, MBNL1, POMT2, MINK1, SENP1, NFAT5, SLC12A6, ZNF668, PTPRB, CCDC97, MEF2D, SLC35A4, ARK2C, KCNK15, PEG10, USP46, AAK1, TRPS1, MED1,
G6PC1, SMARCD1, G3BP2, LUZP1, MLLT1, CREB1, LRATD1, GPR107, OTUD7B, AGO1, CAMTA1, BRWD1, STRN, STN1, TNNI1, GJA3, RALGPS1, NEGR1, PRICKLE2, IGF1R, ZDHHC7
